Relations of Homo sapiens SELPLG in curated interaction databases, through Pathway Commons

SELPLG interacts with BACE1 (HPRD) [PMID 14507929]; CTSG (HPRD) [PMID 11520793]; FLOT2 (IntAct) [PMID 24167781]; GALNT4 (HPRD) [PMID 9804815]; MAGEA1 (IntAct/BioGRID) [PMID 25416956, 25910212]; MSN (BioGRID/HPRD) [PMID 12115638]; PIK3R1 (BioGRID) [PMID 17632516]; SELE (HPRD) [PMID 8621728]; SELL (HPRD) [PMID 10725346]; SELP (BIND/IntAct/DIP/BioGRID/HPRD) [PMID 9128259, 10713099, 11081633, 19118202, 26627825]; SLC13A1 (BioGRID) [PMID 18407958]; SNX20 (IntAct) [PMID 18196517]; TNIP1 (BioGRID) [PMID 17632516]; TPST1 (BIND/BioGRID/HPRD) [PMID 15060624, 17558413, 35420441]; TPST2 (BioGRID/HPRD) [PMID 17558413, 35420441]; VCAN (HPRD) [PMID 15522894].